Relations of Homo sapiens YPEL3 in curated interaction databases, through Pathway Commons

YPEL3 interacts with ABCF3 (BioGRID) [PMID 33961781]; ACTMAP (BioGRID) [PMID 32296183]; AIRIM (BioGRID) [PMID 32296183]; APAF1 (BioGRID) [PMID 33961781]; APP (BioGRID) [PMID 21832049]; ARMC7 (BioGRID) [PMID 32296183]; ATG9A (BioGRID) [PMID 32296183]; ATXN1L (BioGRID) [PMID 32296183]; BCAS2 (BioGRID) [PMID 32296183]; C10orf55 (BioGRID) [PMID 32296183]; CABP2 (BioGRID) [PMID 32296183]; CDCA4 (BioGRID) [PMID 32296183]; CDKN2D (BioGRID) [PMID 32296183]; COASY (BioGRID) [PMID 33961781]; COL8A1 (BioGRID) [PMID 32296183]; CRYBA1 (BioGRID) [PMID 32296183]; CRYBA2 (BioGRID) [PMID 32296183]; CYB5R2 (BioGRID) [PMID 32296183]; CYSRT1 (BioGRID) [PMID 32296183]; DMRT3 (BioGRID) [PMID 32296183]; DOK6 (BioGRID) [PMID 32296183]; DOK7 (BioGRID) [PMID 25814554]; EID2B (BioGRID) [PMID 32296183]; FAM168B (BioGRID) [PMID 32296183]; FANCL (BioGRID) [PMID 32296183].
YPEL3 interacts with FBXL2 (IntAct/BioGRID) [PMID 28514442, 33961781]; FBXL20 (IntAct/BioGRID) [PMID 28514442, 33961781]; FGF21 (BioGRID) [PMID 32296183]; FHL2 (BioGRID) [PMID 32296183]; FHL3 (BioGRID) [PMID 25416956, 32296183]; FHL5 (BioGRID) [PMID 32296183]; FNDC3B (BioGRID) [PMID 32296183]; FRS3 (BioGRID) [PMID 32296183]; GCA (BioGRID) [PMID 32296183]; GCM2 (BioGRID) [PMID 32296183]; GEM (BioGRID) [PMID 32296183]; GUCD1 (BioGRID) [PMID 32296183]; HDAC7 (BioGRID) [PMID 32296183]; HEXIM2 (BioGRID) [PMID 32296183]; HGS (BioGRID) [PMID 32296183]; HNF1A (BIND) [PMID 14988562]; HNF4A (BIND) [PMID 14988562]; HNRNPH1 (BioGRID) [PMID 32296183]; HOXA1 (BioGRID) [PMID 32296183]; HR (BioGRID) [PMID 32296183]; HSD3B7 (BioGRID) [PMID 32296183]; HSPB2 (BioGRID) [PMID 32296183]; HSPB2-C11orf52 (BioGRID) [PMID 32296183]; INTS11 (BioGRID) [PMID 32296183]; KLHL38 (BioGRID) [PMID 32296183].
YPEL3 interacts with KRTAP13-2 (BioGRID) [PMID 32296183]; KRTAP15-1 (BioGRID) [PMID 32296183]; KRTAP23-1 (BioGRID) [PMID 32296183]; KRTAP3-1 (BioGRID) [PMID 32296183]; KRTAP3-3 (BioGRID) [PMID 32296183]; KRTAP6-2 (BioGRID) [PMID 32296183]; LARP4 (BioGRID) [PMID 32296183]; LIMS3 (BioGRID) [PMID 32296183]; LIMS4 (BioGRID) [PMID 32296183]; LMO2 (BioGRID) [PMID 32296183]; LONRF1 (BioGRID) [PMID 32296183]; LSS (BioGRID) [PMID 33961781]; MAD2L2 (BioGRID) [PMID 32296183]; MDFI (BioGRID) [PMID 32296183]; MKRN3 (BioGRID) [PMID 32296183]; MORN3 (BioGRID) [PMID 32296183]; MYOZ1 (BioGRID) [PMID 32296183]; MYOZ3 (BioGRID) [PMID 32296183]; NAB2 (BioGRID) [PMID 33961781]; NRF1 (BioGRID) [PMID 32296183]; NUFIP2 (BioGRID) [PMID 32296183]; ODAM (BioGRID) [PMID 32296183]; ONECUT1 (BIND) [PMID 14988562]; OSTF1 (BioGRID) [PMID 32296183]; OTX1 (BioGRID) [PMID 32296183].
YPEL3 interacts with PIK3R3 (BioGRID) [PMID 32296183]; PITX1 (BioGRID) [PMID 32296183]; PLSCR4 (BioGRID) [PMID 32296183]; POLD1 (BioGRID) [PMID 32296183]; POLR1C (BioGRID) [PMID 32296183]; POU2AF1 (BioGRID) [PMID 32296183]; PPP2CA (BioGRID) [PMID 32296183]; PRKAA2 (BioGRID) [PMID 32296183]; PRKAB2 (BioGRID) [PMID 32296183]; PRR13 (BioGRID) [PMID 32296183]; PRR20A (BioGRID) [PMID 32296183]; PRR20B (BioGRID) [PMID 32296183]; PRR20C (BioGRID) [PMID 32296183]; PRR20D (BioGRID) [PMID 32296183]; PRR20E (BioGRID) [PMID 32296183]; PSMA3 (BioGRID) [PMID 25416956]; QRICH1 (BioGRID) [PMID 32296183]; RBPMS (BioGRID) [PMID 25416956]; RFC5 (BioGRID) [PMID 32296183]; RGL3 (BioGRID) [PMID 33961781]; RGPD5 (BioGRID) [PMID 33961781]; RGPD6 (BioGRID) [PMID 33961781]; RIN1 (BioGRID) [PMID 33961781]; SH2D4A (BioGRID) [PMID 32296183]; SHC3 (BioGRID) [PMID 32296183].
YPEL3 interacts with SMUG1 (BioGRID) [PMID 32296183]; SPAG8 (BioGRID) [PMID 32296183]; SPG21 (BioGRID) [PMID 32296183]; SPRYD7 (BioGRID) [PMID 32296183]; SRPK1 (IntAct) [PMID 23602568]; SRPK2 (IntAct/BioGRID) [PMID 23602568]; STK16 (BioGRID) [PMID 32296183]; TASOR2 (BioGRID) [PMID 32296183]; TBX6 (BioGRID) [PMID 32296183]; TENT5A (BioGRID) [PMID 32296183]; TENT5B (BioGRID) [PMID 32296183]; TEPSIN (BioGRID) [PMID 32296183]; TGM7 (BioGRID) [PMID 32296183]; TLE5 (BioGRID) [PMID 32296183]; TLX3 (BioGRID) [PMID 32296183]; TOX2 (BioGRID) [PMID 32296183]; TP53INP1 (BioGRID) [PMID 32296183]; TRAPPC2L (BioGRID) [PMID 32296183]; TRAPPC6A (BioGRID) [PMID 32296183]; TRIM10 (BioGRID) [PMID 32296183]; TRIM55 (BioGRID) [PMID 31391242]; TRIM63 (BioGRID) [PMID 31391242]; TRIM73 (BioGRID) [PMID 32296183]; TRIP6 (BioGRID) [PMID 25416956]; TSC1 (BioGRID) [PMID 32296183].
YPEL3 interacts with TSSK3 (BioGRID) [PMID 32296183]; UBASH3A (IntAct) [PMID 35914814]; UBTD2 (BioGRID) [PMID 32296183]; VENTX (BioGRID) [PMID 32296183]; VGLL3 (BioGRID) [PMID 32296183]; VWC2L (BioGRID) [PMID 32296183]; WWOX (BioGRID) [PMID 32296183]; ZIC1 (BioGRID) [PMID 32296183]; ZNF441 (BioGRID) [PMID 32296183]; ZNF76 (BioGRID) [PMID 32296183]; ZNF765 (BioGRID) [PMID 32296183]; ZYX (BioGRID) [PMID 25416956, 32296183].